Phenotype: Reduced epidermal extracellular matrix protein 1 protein expression
Species: Homo sapiens
Database: Human Phenotype Ontology gene annotations
Description: Lower than normal amount of extracellular matrix protein 1 (ECM1) in the epidermis.
Identifier: HP:0034760
Synonyms: Reduced epidermal ECM1 protein expression
Parent terms: is a Abnormal epidermal protein expression

Genes with this phenotype in their diseases (1):
- ECM1 (extracellular matrix protein 1): lipoid proteinosis (OMIM:247100)
